# DNA duplex unwinding (GO:0032508)

Organism: Mus musculus
Source: miEAA, GO Annotations indirect mature

microRNAs (31):
mmu-miR-105 mmu-miR-140-5p mmu-miR-1896 mmu-miR-1983 mmu-miR-212-5p mmu-miR-291a-3p mmu-miR-294-3p mmu-miR-295-3p mmu-miR-297a-5p mmu-miR-302a-3p mmu-miR-302b-3p mmu-miR-302d-3p mmu-miR-3089-5p mmu-miR-3102-3p mmu-miR-3105-3p mmu-miR-412-3p mmu-miR-452-3p mmu-miR-466d-5p mmu-miR-466h-5p mmu-miR-466i-5p mmu-miR-466j mmu-miR-466k mmu-miR-466l-5p mmu-miR-466m-5p mmu-miR-466n-5p
mmu-miR-5101 mmu-miR-5104 mmu-miR-669m-5p mmu-miR-684 mmu-miR-743b-5p mmu-miR-871-5p
